Cell type: Endothelial cell, Blood vessel, Glioma
Species: Homo sapiens
Database: CellMarker 2.0
Cell Ontology: CL:0000115
Papers: Cathepsin B and uPAR knockdown inhibits tumor-induced angiogenesis by modulating VEGF expression in glioma. Cancer gene therapy 2011 (PMID 21394106)
Tissue: Blood vessel
Condition: Glioma

Marker genes (2):
- PECAM1 (platelet and endothelial cell adhesion molecule 1): reported as CD31; experiment (PMID 21394106)
- VEGFA (vascular endothelial growth factor A): reported as VEGF; experiment (PMID 21394106)
